# abnormal autonomic nervous system physiology

Organism: Homo sapiens
Source: Harmonizome dataset GWASdb SNP-Phenotype Associations
Set type: phenotype
Association: gene-phenotype associations by manual GWAS curation
Measurement: genetic association by data aggregation from genome-wide association and other genetic association studies

A functional abnormality of the autonomic nervous system. (Human Phenotype Ontology, HP_0012332)

Genes (21):
- PTCD3 (pentatricopeptide repeat domain 3)
- STAR (steroidogenic acute regulatory protein)
- PIK3AP1 (phosphoinositide-3-kinase adaptor protein 1)
- MARK2 (microtubule affinity regulating kinase 2)
- ST6GAL1 (ST6 beta-galactoside alpha-2,6-sialyltransferase 1)
- FGF14 (fibroblast growth factor 14)
- RASGRF2 (Ras protein specific guanine nucleotide releasing factor 2)
- PLXNA2 (plexin A2)
- DOCK9 (dedicator of cytokinesis 9)
- YAE1 (YAE1 maturation factor of ABCE1)
- WIPI1 (WD repeat domain, phosphoinositide interacting 1)
- PRUNE2 (prune homolog 2 with BCH domain)
- GALNT13 (polypeptide N-acetylgalactosaminyltransferase 13)
- HDGFL3 (HDGF like 3)
- CALCR (calcitonin receptor)
- LENG8 (leukocyte receptor cluster member 8)
- RYR3 (ryanodine receptor 3)
- SAMD3 (sterile alpha motif domain containing 3)
- NUMB (NUMB endocytic adaptor protein)
- SLC24A3 (solute carrier family 24 member 3)
- LRP1B (LDL receptor related protein 1B)

Link: http://jjwanglab.org/gwasdb/gwasdb2/gwasdb2/go_trait/HP:0012332
